GO term: ribonuclease H2 complex
Species: Xenopus laevis
Database: Gene Ontology annotations
Description: A protein complex that possesses ribonuclease H activity, in which the catalytic subunit is a member of the RNase H2 (or HII) class. For example, in Saccharomyces the complex contains Rnh201p, Rnh202p and Rnh203p.
Identifier: GO:0032299
Synonyms: RNase H2 complex
Parent terms: is a intracellular protein-containing complex; is a catalytic complex
Aspect: cellular component
Evidence codes: IEA electronic annotation; ISS sequence or structural similarity

Genes annotated directly (3):
- rnaseh2a.L (ribonuclease H2 subunit A L homeolog): part of, IEA
- rnaseh2b.L (ribonuclease H2 subunit B L homeolog): part of, IEA; ISS
- rnaseh2c.L (ribonuclease H2 subunit C L homeolog): part of, IEA
